Gene list: PMC2606015__F9
Species: Homo sapiens
Database: Harmonizome dataset PFOCR Pathway Figure Associations 2024
Description: Schematic view of the Vav family-regulated signaling pathways of DT40 B-cells (Pathway Figure Optical Character Recognition, )
Study: PMC2606015
Link: https://pfocr.wikipathways.org/figures/PMC2606015__F9.html
Set type: pathway
Association: protein-pathway associations extracted from figures in published literature
Measurement: association by literature curation

Genes (11):
BCR, BLNK, BTK, GRB2, PLD1, RAC1, RASGRP3, RHOA, SRC, SYK, VAV3
